GO term: polynucleotide 5'-phosphatase activity
Species: Canis lupus familiaris
Database: Gene Ontology annotations
Description: Catalysis of the reaction: a 5'-phosphopolynucleotide + H2O = a polynucleotide + phosphate.
Identifier: GO:0004651
Parent terms: is a phosphatase activity
Child terms with annotated genes: mRNA 5'-diphosphatase activity (1); mRNA 5'-triphosphate monophosphatase activity (1)
Aspect: molecular function
Evidence codes: IBA biological aspect of ancestor; IEA electronic annotation

Genes annotated directly (2):
- LOC102151298 (RNA/RNP complex-1-interacting phosphatase-like): enables, IEA
- DUSP11 (dual specificity phosphatase 11): enables, IBA; IEA

Further genes annotated to more specific terms (2):
- DXO (decapping exoribonuclease)
- RNGTT (RNA guanylyltransferase and 5'-phosphatase)
